Organism: Caenorhabditis elegans
Source: WormEnrichr library GO Biological Process GeneRIF Predicted zscore
Set type: genes predicted for the term from their co-expression with genes already linked to it

Genes (200):
act-2, adal-1, ani-1, aptf-3, asb-1, athp-1, B0205.9, C08F8.3, C17G10.1, C27D9.1, C49F5.6, C50B6.3, C50E3.5, cbd-1, cdc-25.1, cdk-1, cdk-2, cept-2, cey-2, cgh-1, chs-1, citk-2, cpb-3, cpg-1, crml-1,
cye-1, cyp-31A2, czw-1, dgtr-1, dnj-5, dpf-3, drp-1, drsh-1, dsh-2, duo-3, dut-1, ect-2, efl-1, egg-1, egg-2, egg-3, elli-1, ergo-1, eri-1, F23D12.2, F23F1.5, F25G6.9, F26G1.1, F31F6.1, F31F6.2,
F31F6.3, F33E11.3, F41G3.6, F45F2.10, F46B6.5, F52B5.2, F54E12.2, F56C9.10, F56C9.6, gfat-2, gla-3, gld-1, gld-3, gld-4, glh-3, glp-1, gon-14, gon-4, gsox-1, H04D03.2, har-2, hat-1, hcf-1, hcp-1, him-17,
hira-1, hpo-40, hrde-1, hsr-9, icp-1, ifet-1, ima-1, ima-2, imb-2, imb-3, isw-1, K02F6.7, K09E3.7, K11H3.4, K12D12.5, klc-1, lex-1, lotr-1, marc-3, mcm-10, mcm-2, mcm-3, mcm-4, mcm-6, mcm-7,
meg-1, meg-2, meg-4, memi-3, mes-1, mex-1, mex-5, mip-2, mre-11, mrp-4, msh-2, msh-6, mus-101, mut-7, nasp-2, nefr-1, nemp-1, npp-10, npp-14, npp-15, npp-7, npp-8, npp-9, ntl-2.2, oops-1,
orc-1, orc-4, pam-1, par-4, pash-1, patr-1, pgap-1, plk-1, plk-3, pold-1, pole-1, puf-11, puf-3, puf-5, pup-2, R09A8.2, rcor-1, rga-3, rif-1.1, rme-2, rmh-1, rnr-1, rpa-1, rpn-2, rpn-9,
scc-1, sel-10, sep-1, sin-3, snpc-4, spd-5, spn-4, spt-16, sqv-5, sumv-1, sun-1, T05F1.2, T07C4.3, T10C6.7, T16G12.6, T19B4.5, T22D1.5, T24D1.2, tag-307, tbc-2, tbcd-1, tim-1, tlk-1, trcs-2, uba-2,
ubq-1, ubxn-6, ufd-3, usip-1, usp-4, usp28, W04A8.6, W06B4.1, wago-1, wdr-5.3, wee-1.3, Y119C1A.1, Y24F12A.1, Y53C12A.11, Y56A3A.16, Y57A10A.31, Y65A5A.2, Y77E11A.7, ythc-2, zen-4, zif-1, ztf-20, zwl-1, zyg-12, zyg-9

Set: nuclear pore localization (GO:0051664)
